# HDDC2

Organism: Homo sapiens
Source: Harmonizome dataset Pathway Commons Protein-Protein Interactions
Set type: interacting protein
Association: protein-protein associations from low-throughput or high-throughput protein-protein interaction data
Measurement: association by data aggregation

HD domain containing 2.  (NCBI Entrez Gene Database, 51020)

Genes (23):
CAND2, HEATR1, MCM6, YWHAG, PDIA4, YWHAB, CIAO2B, SKIC8, PLOD2, IPO4, YWHAE, UNC45A, SUCLA2, DSP, PLAA, TYSND1, UBA1, YWHAZ, CKMT1A, UBC, PLOD1, RANBP6, SLC30A7

Link: http://www.ncbi.nlm.nih.gov/gene/51020
